# gga-miR-1740-3p

Organism: Gallus gallus
Source: miRDB v6.0
Method: targets predicted by MirTarget, scored from 50 to 100; a score above 80 is most likely real

Predicted targets, score 80 to 90 (55):
OGDHL TGIF1 NRAS GOSR2 SMAD5 ZNF644 ADCK2 ASXL1 CTBS RASGRP3 BTBD11 C2orf69 LSAMP API5 TMEM129 THRB SELENOO MTRF1 BLMH SIRT3 MIPEP RPP40 IRF4 YWHAE DPH7
DIAPH2 EBF3 UNC5D SIGLEC15 IL31RA ASB13 ARFGAP3 IRS4 PRKCA CFH CCP110 RNF145 CNGA2 GGNBP2 LOC395100 TARDBP SARAF PWWP2A LRRC8D CALD1 FAM26E LOC422214 CREG1 ABCD3 WBP4
KCTD18 PRKD1 FAM78B FHDC1 HECA

Predicted targets, score 90 to 100 (23):
ACADL ACSL3 ATRNL1 BCL11A BTG1 CKB CNRIP1 DNAJC16 FGF6 FPGS HERPUD2 INO80D ITSN2 KANSL3 KCNA6 LRRC28 PLCH2 SERINC1 SLC40A1 SOCS5 SUDS3 UGGT2 USP24

Transcript models since retired from RefSeq, score 80 or more (43):
- XM_003642990
- XM_004938302
- XM_004938663
- XM_004938664
- XM_004949386
- XM_015276643
- XM_015276791
- XM_015279666
- XM_015279667
- XM_015279713
- XM_015281323
- XM_015281325
- XM_015281326
- XM_015281680
- XM_015282790
- XM_015283498
- XM_015284398
- XM_015284703
- XM_015285552
- XM_015286220
- XM_015287631
- XM_015287999
- XM_015289023
- XM_015289027
- XM_015289500
- XM_015290666
- XM_015290667
- XM_015290668
- XM_015290669
- XM_015290670
- XM_015290671
- XM_015290672
- XM_015290673
- XM_015290674
- XM_015290677
- XM_015290678
- XM_015290680
- XM_015290681
- XM_015290684
- XM_015293968
- XM_415537
- XM_422352
- XM_426190
